Organism: Homo sapiens
Source: DSigDB
Evidence: ChEMBL activity

Targets (1):
- NFE2L2 (NFE2 like bZIP transcription factor 2): Potency 461.1 nM

Compound: Methacholine chloride
